Organism: Homo sapiens
Source: Harmonizome dataset Reactome Pathways 2014
Set type: pathway

Genes (70):
- ARHGEF18 (Rho/Rac guanine nucleotide exchange factor 18)
- BAMBI (BMP and activin membrane bound inhibitor)
- CBL (Cbl proto-oncogene)
- CCNC (cyclin C)
- CCNT1 (cyclin T1)
- CCNT2 (cyclin T2)
- CDK8 (cyclin dependent kinase 8)
- CDK9 (cyclin dependent kinase 9)
- CDKN2B (cyclin dependent kinase inhibitor 2B)
- CGN (cingulin)
- E2F4 (E2F transcription factor 4)
- E2F5 (E2F transcription factor 5)
- F11R (F11 receptor)
- FKBP1A (FKBP prolyl isomerase 1A)
- FURIN (furin, paired basic amino acid cleaving enzyme)
- HDAC1 (histone deacetylase 1)
- JUNB (JunB proto-oncogene, AP-1 transcription factor subunit)
- MEN1 (menin 1)
- MTMR4 (myotubularin related protein 4)
- MYC (MYC proto-oncogene, bHLH transcription factor)
- NCOR1 (nuclear receptor corepressor 1)
- NCOR2 (nuclear receptor corepressor 2)
- NEDD4L (NEDD4 like E3 ubiquitin protein ligase)
- NEDD8 (NEDD8 ubiquitin like modifier)
- PARD3 (par-3 family cell polarity regulator)
- PARD6A (par-6 family cell polarity regulator alpha)
- PARP1 (poly(ADP-ribose) polymerase 1)
- PMEPA1 (prostate transmembrane protein, androgen induced 1)
- PPM1A (protein phosphatase, Mg2+/Mn2+ dependent 1A)
- PPP1CA (protein phosphatase 1 catalytic subunit alpha)
- PPP1CB (protein phosphatase 1 catalytic subunit beta)
- PPP1CC (protein phosphatase 1 catalytic subunit gamma)
- PPP1R15A (protein phosphatase 1 regulatory subunit 15A)
- PRKCZ (protein kinase C zeta)
- RBL1 (RB transcriptional corepressor like 1)
- RHOA (ras homolog family member A)
- RNF111 (ring finger protein 111)
- RPS27A (ribosomal protein S27a)
- SERPINE1 (serpin family E member 1)
- SKI (SKI proto-oncogene)
- SKIL (SKI like proto-oncogene)
- SMAD2 (SMAD family member 2)
- SMAD3 (SMAD family member 3)
- SMAD4 (SMAD family member 4)
- SMAD7 (SMAD family member 7)
- SMURF1 (SMAD specific E3 ubiquitin protein ligase 1)
- SMURF2 (SMAD specific E3 ubiquitin protein ligase 2)
- SP1 (Sp1 transcription factor)
- STRAP (serine/threonine kinase receptor associated protein)
- STUB1 (STIP1 homology and U-box containing protein 1)
- TFDP1 (transcription factor Dp-1)
- TFDP2 (transcription factor Dp-2)
- TGFB1 (transforming growth factor beta 1)
- TGFBR1 (transforming growth factor beta receptor 1)
- TGFBR2 (transforming growth factor beta receptor 2)
- TGIF1 (TGFB induced factor homeobox 1)
- TGIF2 (TGFB induced factor homeobox 2)
- TRIM33 (tripartite motif containing 33)
- UBA52 (ubiquitin A-52 residue ribosomal protein fusion product 1)
- UBB (ubiquitin B)
- UBC (ubiquitin C)
- UBE2D1 (ubiquitin conjugating enzyme E2 D1)
- UBE2D3 (ubiquitin conjugating enzyme E2 D3)
- UBE2M (ubiquitin conjugating enzyme E2 M)
- UCHL5 (ubiquitin C-terminal hydrolase L5)
- USP15 (ubiquitin specific peptidase 15)
- USP9X (ubiquitin specific peptidase 9 X-linked)
- WWTR1 (WW domain containing transcription regulator 1)
- XPO1 (exportin 1)
- ZFYVE9 (zinc finger FYVE-type containing 9)

Gene list: Loss of Function of TGFBR2 in Cancer
Link: http://www.reactome.org/PathwayBrowser/#/R-HSA-3642278
